# urease activity

Organism: Aspergillus nidulans FGSC A4
Source: Gene Ontology annotations
Aspect: molecular function
Evidence codes: IBA biological aspect of ancestor; IEA electronic annotation; IMP mutant phenotype

Catalysis of the reaction: urea + 2 H2O + H+ = hydrogencarbonate + 2 NH4+.

Genes annotated directly (2):
- ANIA_00232 (protein ureD): contributes to, IMP PMID:6753831
- ANIA_10079 (urease Ure): enables, IMP PMID:5680610; IMP PMID:6753831; IBA; IEA

Identifier: GO:0009039
Parent terms: is a hydrolase activity, acting on carbon-nitrogen (but not peptide) bonds, in linear amides
